microRNA set: negative regulation of calcium ion export across plasma membrane (GO:1905913)
Species: Rattus norvegicus
Database: miEAA, GO Annotations indirect mature

microRNAs (1):
rno-miR-1-3p
